Disease: RASopathy
Species: Saccharomyces cerevisiae S288C
Database: Alliance of Genome Resources disease annotations
Description: A syndrome that has material basis in mutations in genes that alter the Ras subfamily and mitogen-activated protein kinases that control signal transduction.
Identifier: DOID:0080690
Synonyms: RAS/mitogen-activated protein kinase syndrome; RASopathies
Parent terms: is a syndrome
Child terms with annotated genes: Costello syndrome (1); cardiofaciocutaneous syndrome (2); Watson syndrome (2); Noonan syndrome-like disorder with loose anagen hair (1); neurofibromatosis-Noonan syndrome (2); schwannomatosis (3); Noonan syndrome (9); neurofibromatosis (7)
Evidence codes: IEA electronic annotation

Associated genes (8):
- FUS3 (mitogen-activated serine/threonine-protein kinase FUS3): implicated via orthology, IEA based on MAPK1 (Hsa)
- KSS1 (mitogen-activated serine/threonine-protein kinase KSS1): implicated via orthology, IEA based on MAPK1 (Hsa)
- MKK1 (mitogen-activated protein kinase kinase MKK1): implicated via orthology, IEA based on Dsor1 (Dme)
- MKK2 (putative mitogen-activated protein kinase kinase MKK2): implicated via orthology, IEA based on Dsor1 (Dme)
- PBS2 (mitogen-activated protein kinase kinase PBS2): implicated via orthology, IEA based on Dsor1 (Dme)
- RAS1 (Ras family GTPase RAS1): implicated via orthology, IEA based on let-60 (Cel), ras-1 (Cel)
- RAS2 (Ras family GTPase RAS2): implicated via orthology, IEA based on let-60 (Cel), ras-1 (Cel)
- STE7 (mitogen-activated protein kinase kinase STE7): implicated via orthology, IEA based on Dsor1 (Dme)

Further genes annotated to more specific terms (10):
CDC25, COQ6, PPX1, SFH1, YNK1, SNF5, IRA1, GLC7, IRA2, SAS3
